skeletal system
Homo sapiens, Harmonizome dataset TISSUES Curated Tissue Protein Expression Evidence Scores

The bodily system that consists of the bones, their associated cartilages, and the joints, and supports and protects the body, produces blood cells, and stores minerals. (BRENDA Tissue and Enzyme Source Ontology, BTO_0001486)

Set type: tissue
Association: protein-tissue associations by integrating evidence from manual literature curation
Measurement: association by literature curation

Genes (2151):
A1BG, A2M, AARS1, AATF, ABCA10, ABCC5, ABCF1, ABHD16A, ABI1, ABLIM1, ABLIM3, ABRAXAS2, ACAD10, ACADSB, ACAN, ACAP1, ACAP2, ACBD3, ACE, ACKR1, ACLY, ACO2, ACOT12, ACP1, ACP5,
ACSL6, ACSS2, ACTA1, ACTA2, ACTB, ACTG1, ACTN1, ACTN2, ACTR1A, ACTR2, ADAM10, ADAM17, ADAM9, ADAMDEC1, ADAMTS13, ADAMTSL4, ADCY6, ADCY7, ADD1, ADD2, ADD3, ADGRF5, ADGRG6, ADGRL4, ADHFE1,
ADRA2A, ADSL, ADTRP, AEBP1, AFM, AGAP2, AGFG1, AGT, AHCYL1, AHI1, AHSG, AJAP1, AK1, AKAP13, AKR1C3, ALAD, ALB, ALCAM, ALDH1L2, ALDOA, ALG11, ALKBH1, ALPK2, ALPL, AMBP,
AMOTL1, AMPD2, AMZ2, ANGPT1, ANGPTL3, ANGPTL6, ANK1, ANKIB1, ANKRD1, ANKRD12, ANKRD2, ANKRD23, ANKS1A, ANO5, ANPEP, ANXA2, ANXA3, AOC3, AP1M1, AP2M1, AP3B1, AP3D1, AP4B1, APCS, APEX1,
APEX2, APIP, APLP1, APMAP, APOA1, APOA2, APOB, APOBEC1, APOBEC2, APOC2, APOC3, APOC4, APOD, APOE, APOF, APOH, APOL1, APOM, APP, APPBP2, APRT, AQP1, AQP7, ARF4, ARG1,
ARHGAP1, ARHGAP11A, ARHGAP15, ARHGAP19, ARHGAP22, ARHGAP24, ARHGAP25, ARHGAP29, ARHGAP35, ARHGAP4, ARHGAP45, ARHGAP6, ARHGEF12, ARHGEF2, ARHGEF6, ARHGEF7, ARL11, ARL17A, ARL17B, ARL5B, ARL6IP1, ARL6IP5, ARLN, ARMCX3, ARPC1A,
ARPC2, ARPC3, ARPC5, ARSJ, ART1, ART3, ARV1, ASAH1, ASAP1, ASAP2, ASB10, ASB12, ASB5, ASB7, ASGR2, ASMTL, ASPN, ASXL2, ATAD1, ATAD3B, ATAD5, ATF1, ATL1, ATP13A1, ATP1B4,
ATP2A1, ATP2A3, ATP2B1, ATP2B2, ATP5F1C, ATP5MK, ATP5PO, ATP6V0D1, ATP6V1C1, ATP6V1E1, ATP6V1G1, ATP6V1G2, ATP8A1, ATRAID, ATRN, AVL9, AZGP1, B2M, B3GNT1, B4GALT2, BACE2, BAD, BAG6, BAZ2B, BBS9,
BBX, BCAM, BCAN, BCHE, BCKDHA, BCL2L2, BCL6, BCL7A, BCL7B, BCL7C, BCLAF1, BCR, BGN, BHLHE40, BIN1, BKGD, BLTP2, BLVRA, BMP5, BMP6, BMS1, BMX, BNIP2, BNIP3L, BOLA2,
BOLA2B, BOP1, BPIFA1, BPIFB1, BPNT1, BRD2, BRD3, BROX, BST1, BTBD8, BTD, BTK, BZW1, BZW2, C16orf89, C18orf32, C1D, C1orf35, C1QA, C1R, C1RL, C1S, C2, C2CD3, C3,
C4A, C4B, C4BPA, C4BPB, C5, C6, C7, C8A, C8B, C9, C9orf78, CA11, CA3, CACNA1S, CACNA2D1, CACNB1, CACNG1, CACYBP, CALM1, CALM2, CALM3, CALML6, CALU, CAMK1, CAMK2B,
CAMP, CANX, CAP1, CAPG, CAPN2, CAPZA2, CAPZB, CARD9, CARHSP1, CASQ1, CASQ2, CASS4, CAT, CAV3, CAVIN2, CBX3, CCDC14, CCDC28B, CCDC6, CCDC80, CCDC85B, CCL14, CCL28, CCL7, CCL8,
CCN2, CCN5, CCN6, CCND2, CCNH, CCNL1, CCNL2, CCNY, CCT2, CCT4, CCT5, CCT6A, CCT7, CCT8, CD109, CD14, CD151, CD163, CD164, CD226, CD247, CD2AP, CD302, CD34, CD36,
CD44, CD47, CD63, CD68, CD9, CD99L2, CDADC1, CDC123, CDC23, CDC42EP1, CDC42EP5, CDCA2, CDH11, CDH13, CDH15, CDH5, CDH6, CDHR5, CDKN2D, CDS2, CEACAM1, CECR2, CELF1, CENPN, CEP295,
CEP57, CEPT1, CERS2, CETP, CFAP95, CFB, CFH, CFHR1, CFI, CFL1, CFL2, CFP, CGN, CGRRF1, CHEK1, CHGA, CHI3L1, CHI3L2, CHKB, CHL1, CHMP1A, CHMP2A, CHMP5, CHRNA10, CHST7,
CIART, CILP, CISD1, CKAP5, CLASP1, CLCN4, CLCN6, CLDN10, CLEC12A, CLEC3A, CLEC3B, CLIC4, CLINT1, CLIP2, CLK1, CLPP, CLPTM1, CLPX, CLTC, CLTCL1, CLTRN, CLU, CMBL, CMSS1, CMTM6,
CMTR1, CMYA5, CNDP1, CNMD, CNN2, CNOT1, CNST, CNTN1, CNTN2, CNTN3, CNTN4, COA7, COASY, COG3, COG5, COL11A2, COL11A2P1, COL19A1, COL1A1, COL22A1, COL24A1, COL27A1, COL2A1, COL5A2, COL6A3,
COL9A2, COL9A3, COLQ, COMP, COPB2, COPS2, COPS3, COQ10A, COQ3, COQ8A, COTL1, COX18, COX4I1, COX6B1, COX7A1, COX7C, CP, CPA3, CPB2, CPN2, CPNE9, CPQ, CPSF7, CR1L, CREBL2,
CREBZF, CRHR2, CRLF3, CRNN, CRTAC1, CRYAB, CSF1R, CSNK2A1, CSPG4, CSPP1, CSRP3, CST3, CSTA, CTC1, CTDSPL2, CTIF, CTPS1, CTR9, CTSA, CTSD, CTSK, CTSL, CTTN, CUEDC2, CUL4B,
CUL7, CUL9, CUTC, CWC27, CX3CL1, CXCL11, CXCL13, CXCL5, CXCL6, CYB5D2, CYB5R1, CYRIB, CYSTM1, DAD1, DAG1, DAZAP2, DBH, DBI, DBN1, DBNDD2, DBNL, DCAF5, DCAF8, DCLRE1A, DCLRE1C,
DCP2, DCPS, DCTN2, DCXR, DDOST, DDT, DDTL, DDX18, DDX24, DEDD, DEFA4, DEFB1, DELE1, DENND4A, DEPDC1, DEPDC7, DES, DFFA, DGCR2, DGKD, DGKZ, DHCR24, DHRS4, DHRS7, DHX34,
DHX38, DIAPH1, DIP2A, DIRAS3, DKK1, DKK3, DLGAP5, DLX5, DMAC2, DMTN, DNA2, DNAAF2, DNAJB11, DNAJC2, DNAJC5, DNM1, DNM1L, DNMBP, DNTTIP1, DOCK10, DOCK2, DOCK5, DOK1, DOK3, DOK4,
DOK5, DPEP2, DPH6, DPP4, DSC2, DSG2, DSTN, DTD1, DTNB, DUSP13B, DUSP16, DVL3, DYNLRB1, DYNLT1, DYRK3, DYSF, E2F3, EAF1, EAF2, EAPP, EBAG9, ECE1, ECH1, ECI2, ECM1,
EDEM1, EEF1G, EFR3A, EFTUD2, EHD1, EHD3, EHHADH, EIF1AD, EIF2AK1, EIF2B5, EIF2S3, EIF3B, EIF3D, EIF3E, EIF3J, EIF3K, EIF4A1, EIF4A2, EIF4A3, EIF4E, EIF4EBP1, EIF4ENIF1, EIF4G1, EIF4G2, EIF4G3,
EIF4H, EIF5B, EIF6, ELOVL5, EMC1, EMC2, EMD, EMILIN1, EN2, ENDOD1, ENO3, ENPEP, ENTPD5, EPOR, EPRS1, EPS15, EPYC, ERAP2, ERBIN, ERCC5, ERH, ERO1B, ERP44, ESCO1, ESPL1,
ESRP1, ESRRG, ESYT1, ETAA1, ETF1, ETFA, ETFRF1, ETV3, EVA1B, EVI2B, EXOC1, EXOC4, EXOSC7, EYA4, F11, F11R, F12, F13A1, F13B, F2, F5, F8, FAAH, FABP3, FAM120A,
FAM13A, FAM3C, FAM50A, FAP, FARP1, FARSA, FAT2, FBP2, FBXL20, FBXO32, FCAR, FCER1G, FCGBP, FCHO2, FCN2, FCN3, FCRL3, FDPS, FEM1A, FEM1C, FERMT3, FETUB, FGA, FGB, FGD3,
FGFR1, FGFRL1, FGG, FGL2, FHL1, FHL2, FHL3, FHOD1, FILIP1L, FKBP1A, FKBP3, FLI1, FLII, FLNA, FLNB, FLNC, FLT3, FLT4, FMNL1, FMO2, FN1, FNIP1, FOXC1, FOXD4, FOXF1,
FOXO1, FOXO3, FOXO4, FPR1, FPR2, FREM2, FRG1, FRMD4B, FSD1, FSTL1, FUNDC2, FXYD2, FXYD5, FYB1, FYCO1, FYN, G6PD, GAA, GAB2, GALNT12, GALNT16, GAMT, GANAB, GAPDH, GAS2,
GAS2L1, GATA1, GATB, GBF1, GCN1, GCSH, GDF10, GDF15, GDF5, GFI1, GGA3, GGCT, GINM1, GINS1, GIT1, GIT2, GJC2, GLB1, GLDC, GLRX3, GLYATL2, GMIP, GNAS, GNG5, GNPDA1,
GOLM1, GOSR2, GP1BA, GP1BB, GP5, GP6, GP9, GPD1L, GPD2, GPLD1, GPN3, GPR162, GPSM1, GRAP2, GRB10, GREM1, GRIK1, GRIK3, GRIK5, GRK2, GRN, GSC, GSN, GSTA4, GSTM4,
GSTO2, GSTP1, GSTZ1, GSX1, GTF3C2, GTF3C3, GUSB, GXYLT1, GYG1, GYPA, H2AZ1, H6PD, HABP2, HACD1, HADH, HADHB, HAPLN1, HAUS1, HAUS3, HAUS7, HAX1, HBA1, HBA2, HBB, HBG1,
HBG2, HCK, HDGF, HDLBP, HEG1, HELQ, HELZ, HEMGN, HERC3, HERPUD1, HESX1, HEXIM2, HGFAC, HHEX, HIGD1A, HINT1, HJV, HK2, HLA-A, HLA-DMB, HLA-DRB3, HLCS, HMGCL, HMGN1, HMGN5,
HMGXB3, HNRNPA1, HNRNPC, HNRNPDL, HNRNPF, HOXA9, HOXB5, HP, HPGDS, HPS4, HPSE, HPX, HRC, HRG, HRH4, HSD17B11, HSD17B2, HSP90AA1, HSP90AB1, HSP90B1, HSPA5, HSPB1, HSPB6, HSPD1, HSPE1,
HSPG2, HSPH1, HTN1, HTN3, HTR2A, HTRA1, HTT, HUWE1, HYAL1, HYAL3, HYOU1, ICAM1, ICAM2, ICAM3, ICE2, ICOSLG, IDI1, IDI2, IDNK, IFI16, IFI35, IFI44L, IFNA2, IFNAR1, IFNAR2,
IFRD2, IFT25, IFT46, IFT81, IGF2, IGFALS, IGFBP2, IGFBP3, IGFBP4, IGFBP5, IGFBP6, IGFBP7, IGFN1, IGHA1, IGHA2, IGHG3, IGHM, IGKV5-2, IHH, IKBKE, IKZF1, IL11, IL15, IL1RN, IL23R,
IL27RA, IL33R, IL36B, IL6ST, ING3, INMT, INO80C, IP6K1, IPO5, IPO7, IQCB1, IQGAP1, IQGAP2, IRS1, IRS2, ISL1, ITGA1, ITGA10, ITGA11, ITGA2, ITGA2B, ITGA6, ITGA7, ITGB1, ITGB1BP2,
ITGB2, ITGB3, ITGB3BP, ITGB4, ITGB6, ITIH1, ITIH2, ITIH3, ITIH4, ITM2C, ITPKB, ITSN1, ITSN2, IVD, JADE2, JADE3, JAG1, JAG2, JAM2, JAML, JCHAIN, JKAMP, JOSD1, JPT1, JSRP1,
KALRN, KANK1, KARS1, KAT6A, KAT6B, KCNA3, KCNA4, KCNIP2, KCNJ12, KCTD2, KCTD20, KDM3B, KDM5D, KEAP1, KERA, KHSRP, KIAA0232, KIF13B, KIF14, KIT, KLHDC10, KLHL3, KLHL41, KLKB1, KLRG1,
KMT2B, KNG1, KNTC1, KPNA1, KPNA2, KRR1, KRT1, KRT12, KSR1, KTN1, L1CAM, LAMA2, LAMB1, LAMC1, LAMC2, LAMP1, LAMP2, LANCL1, LAPTM4A, LAPTM5, LARP4, LARP6, LARS2, LAS1L, LASP1,
LAT, LCAT, LCMT1, LCN2, LCOR, LCP2, LDB3, LDHA, LDLR, LEPR, LEPROT, LGALS1, LGALS3BP, LILRB5, LIMA1, LIMS1, LIN7C, LIN9, LIPG, LIPT1, LLPH, LMAN1, LMBRD1, LMOD2, LMOD3,
LPAR4, LPGAT1, LPIN1, LPIN2, LRG1, LRMDA, LRP5, LRRFIP2, LSM14A, LSM5, LSMEM1, LTBP1, LTC4S, LTF, LTN1, LUM, LY6G6D, LY6G6F, LYN, LYPLA1, LYPLAL1, LYVE1, MACROH2A1, MAD2L1, MAD2L1BP,
MAD2L1P1, MAFB, MAGED1, MAGED2, MAMSTR, MAN2A1, MANBAL, MANF, MAP1B, MAP2K2, MAP2K6, MAP2K7, MAP3K11, MAP3K2, MAP3K4, MAP3K5, MAP3K7, MAP3K8, MAP4, MAP4K3, MAP7D1, MAPK1, MAPK12, MAPK13, MAPK14,
MAPK6, MAPRE2, MARCO, MARK2, MASP1, MATK, MATN3, MAVS, MB, MBIP, MBL2, MBTPS1, MCCC1, MCL1, MCM2, MCM3, MCTS1, MDGA1, MDK, MDM2, ME2, MECP2, MED12, MED15, MED24,
MED30, MEF2A, MEF2C, MEGF8, MELK, MEMO1, MEPE, MERTK, MESD, METAP1, MEX3C, MFAP4, MFAP5, MFN2, MIA3, MICA, MICALL2, MID1IP1, MIER1, MIF, MIF4GD, MINK1, MINPP1, MIPOL1, MIR1273D,
MKLN1, MLC1, MLEC, MLF1, MLLT11, MMADHC, MMP9, MMRN1, MMRN2, MOB1A, MORC3, MORF4L2, MPC1, MPHOSPH6, MPIG6B, MPO, MPST, MRPL1, MRPL19, MRPL20, MRPL24, MRPL28, MRPL35, MRPL37, MRPL46,
MRPL49, MRPS27, MRPS30, MRPS7, MRRF, MS4A3, MS4A6A, MSN, MSS51, MST1, MSTN, MSX2, MTDH, MTERF2, MTFP1, MTFR1, MTHFD1, MTMR6, MTRES1, MTSS1, MUSTN1, MYADM, MYBPC1, MYBPC2, MYBPH,
MYCBP, MYDGF, MYEF2, MYF5, MYF6, MYH1, MYH13, MYH2, MYH3, MYH4, MYH7, MYH8, MYH9, MYL1, MYL12A, MYL2, MYL3, MYL4, MYL6B, MYLIP, MYLK, MYLK2, MYO10, MYO18A, MYO18B,
MYO9B, MYOD1, MYOG, MYOM1, MYOM2, MYOM3, MYOT, MYOZ2, MYPN, MZF1, NAA15, NABP1, NAE1, NAGK, NALCN, NAPA, NARF, NBR1, NCAM1, NCAPD2, NCAPD3, NCAPG, NCAPH, NCK1, NCK2,
NCKIPSD, NCOA1, NCOA6, NCSTN, NDFIP2, NDUFA11, NDUFA5, NDUFA6, NDUFA9, NDUFAF4, NECAB3, NECTIN1, NEDD4, NEDD8, NEK1, NEK2, NEO1, NEU3, NEURL2, NEUROD1, NFATC3, NFATC4, NFIA, NFU1, NGDN,
NGEF, NGRN, NHEJ1, NHERF1, NID2, NIFK, NIN, NIPA1, NIPSNAP3A, NKX1-1, NLRP1, NLRX1, NMD3, NNT, NOLC1, NOS1, NOS2, NOS3, NOTCH4, NPEPPS, NPHS1, NPIPB3, NPLOC4, NPM1, NPTX1,
NR1D1, NR1H2, NR3C1, NR4A1, NR4A3, NRAP, NRAS, NRBP1, NRCAM, NRP1, NSA2, NSD2, NSFL1C, NSMCE2, NSMCE3, NTHL1, NTRK1, NTRK2, NUDT1, NUDT6, NUP153, NUP160, NUP188, NUP205, NUP35,
NUP62CL, NUP93, NUSAP1, NXT2, OGDH, OGN, OLFM1, OMD, OPTC, ORAI1, ORM1, ORM2, OSBP, OSBPL3, OSER1, OSTF1, OSTN, P2RX1, P2RX5, P2RX6, P2RY1, P2RY14, P3H2, P4HB, PAK2,
PALMD, PALS1, PAMR1, PANK1, PANX1, PAPSS2, PARP11, PARP4, PARP8, PARVB, PASK, PATL1, PCDHA2, PCDHB16, PCGF5, PCLAF, PCMTD1, PCNA, PCSK1N, PCYOX1, PDAP1, PDCD10, PDCD11, PDCD5, PDCD6IP,
PDE11A, PDE3A, PDE4D, PDE4DIP, PDE5A, PDE7A, PDHA1, PDIA3, PDLIM1, PDLIM3, PDLIM4, PDLIM5, PDLIM7, PDXDC1, PDZD11, PEAR1, PELO, PFKFB3, PFKL, PGLYRP1, PGLYRP2, PGM1, PGM2, PGRMC1, PHEX,
PHF21A, PHF3, PHF6, PHKG1, PHOSPHO2, PHTF1, PHTF2, PICALM, PIEZO1, PIGR, PIK3R1, PISD, PKIA, PKM, PLA2G4A, PLA2G4C, PLAC8, PLAGL2, PLD1, PLEKHM1P1, PLEKHM2, PLGLB1, PLGLB2, PLOD2, PLTP,
PLXDC2, PLXNA1, PLXNA2, PLXNA3, PLXNB1, PLXND1, PML, PMM1, PMPCA, PNP, PNPLA8, POC5, POFUT1, POLD3, POLR1H, POLR2C, POLR2J, POLR2L, POLR3GL, POM121, POM121C, POMP, PON1, PON3, POP1,
POPDC3, POSTN, POU5F1, POU6F1, PPA2, PPARG, PPARGC1A, PPBP, PPDPFL, PPIA, PPID, PPIE, PPIL4, PPIP5K1, PPM1F, PPM1G, PPME1, PPP1CA, PPP1CB, PPP1CC, PPP1R12A, PPP1R14A, PPP1R1C, PPP1R2, PPP1R3A,
PPP2CA, PPP2R3C, PPP2R5C, PPP2R5D, PPWD1, PRADC1, PRDX6, PREPL, PREX2, PRG2, PRG4, PRIM1, PRKAA1, PRKAA2, PRKAB1, PRKAG3, PRKAR1A, PRKAR2A, PRKCA, PRKCB, PRKCD, PRKCSH, PRKN, PRMT2, PRMT5,
PROC, PROS1, PRPS2, PRR13, PRR4, PRRC1, PRRC2A, PRRT3, PSEN1, PSG4, PSG6, PSMA1, PSMA3, PSMA6, PSMB5, PSMC1, PSMC2, PSMC5, PSMD11, PSMD12, PSMD2, PSMD5, PSMD6, PSME4, PSMG2,
PTDSS1, PTDSS2, PTGDS, PTGES3, PTGS1, PTK2, PTK2B, PTN, PTP4A2, PTP4A3, PTPN12, PTPN21, PTPN7, PTPRF, PTPRG, PTPRJ, PTPRM, PTPRS, PTPRU, PTPRZ1, PUM1, PUM3, PVR, PWP1, PXDN,
PYGB, PZP, QSOX1, QTMAN, R3HDM1, RAB11A, RAB11B, RAB14, RAB1A, RAB21, RAB27B, RAB31, RAB32, RAB34, RAB37, RAB3GAP1, RAB3GAP2, RAB3IL1, RAB6A, RABEP1, RABEPK, RABGGTB, RABL3, RAD1, RAD21,
RADX, RALA, RALBP1, RAN, RANGRF, RAP1A, RAP1B, RAP2B, RAPGEF2, RAPH1, RARA, RARS1, RASA3, RASIP1, RASSF2, RB1CC1, RBBP4, RBBP6, RBM10, RBM14, RBM34, RBM4, RBM8A, RBMX, RBMXL1,
RCAN3, RCHY1, RCOR1, RELA, REPS1, RETREG2, REV1, REV3L, REXO2, RFTN1, RGP1, RGS1, RGS18, RHAG, RHCE, RHD, RHOA, RIC1, RIDA, RILP, RILPL1, RIMS3, RIPOR2, RNASE3, RNASE4,
RNF10, RNF13, RNF144A, RNF144B, RNF41, ROBO4, ROMO1, RORC, RPE, RPL15, RPL34, RPL35A, RPL36AL, RPL4, RPL7, RPN2, RPP30, RPP38, RPS13, RPS14, RPS18, RPS18P12, RPS29, RPS5, RPS6KA3,
RPUSD3, RRAD, RRAS2, RRM1, RRP1B, RRS1, RSL24D1, RSRC1, RSU1, RTN1, RTN4, RUBCN, RUNX2, RUVBL1, RUVBL2, RYR1, RYR3, S100A4, S100A6, S100A8, SAA4, SACK1G, SAFB2, SAMHD1, SART3,
SAT1, SBDS, SCAMP1, SCAMP2, SCAP, SCARB1, SCARF1, SCFD1, SCHIP1, SCN1B, SCN4A, SCN7A, SCRIB, SCRN1, SCYL2, SDHAF3, SDHC, SDHD, SEBOX, SEC11A, SEC13, SEC22B, SEC24C, SEC61A1, SEH1L,
SELENOF, SELENOT, SELENOW, SELL, SELP, SEMA4B, SEMA4D, SEPTIN11, SEPTIN2, SEPTIN5, SEPTIN6, SEPTIN8, SERPINA1, SERPINA10, SERPINA3, SERPINA4, SERPINA5, SERPINA6, SERPINA7, SERPINB1, SERPINB10, SERPINB3, SERPINB4, SERPINB6, SERPINB9,
SERPINC1, SERPIND1, SERPINF1, SERPINF2, SERPING1, SERPINH1, SERTAD2, SETDB1, SEZ6L2, SF1, SF3B3, SFPQ, SFRP4, SGCA, SGCB, SGCD, SGCZ, SGF29, SH3BGR, SH3BGRL, SH3D19, SH3GL1, SH3GLB1, SH3GLB2, SHANK3,
SHBG, SHC2, SHH, SHISA4, SHMT1, SHOX, SIGLEC10, SIGLEC14, SIGLEC6, SIGLEC9, SINHCAF, SIRPA, SIRPB1, SKIC2, SLA, SLC12A4, SLC14A1, SLC16A12, SLC18A2, SLC19A2, SLC24A3, SLC25A25, SLC25A26, SLC25A3, SLC2A1,
SLC2A3, SLC2A4RG, SLC2A9, SLC31A1, SLC35D1, SLC36A4, SLC39A14, SLC39A7, SLC3A2, SLC41A1, SLC44A1, SLC4A4, SLC4A7, SLC6A4, SLC7A2, SLC9A1, SLC9A6, SLFN11, SLIRP, SLK, SLN, SMAP1, SMC1A, SMG7, SMIM20,
SMN1, SMN2, SMPX, SMS, SMYD1, SNAP23, SNAP25, SNORA29, SNRPA1, SNRPG, SNTB1, SNX17, SNX19, SNX3, SOCS3, SOD3, SORBS1, SORD, SORT1, SOSTDC1, SP2, SP7, SPANXD, SPARCL1, SPCS2,
SPDL1, SPG21, SPIDR, SPN, SPP2, SPRR3, SPTB, SPTBN1, SPTSSA, SRC, SRGAP3, SRL, SRP68, SRP9, SRP9P1, SRPK3, SRSF2, SS18, SSB, SSPN, SSU72, SSX1, SSX2, SSX2B, SSX3,
STAC3, STARD3NL, STARD8, STC1, STC2, STIL, STIM1, STK10, STK39, STK4, STOM, STRBP, STX4, STX7, STXBP5, SUB1, SUCLG1, SUGT1, SULT1A3, SULT1A4, SULT1B1, SUMO2, SUMO3, SUPT6H, SUSD1,
SUSD2, SUSD6, SUV39H2, SUZ12, SVIL, SYAP1, SYK, SYNE1, SYNM, SYNPO, SYNPO2, SYNRG, SYPL2, SYT11, SYTL3, SYTL4, SYVN1, TACC1, TACC2, TAF3, TAFAZZIN, TAGLN2, TAL1, TAOK1, TARM1,
TAS2R14, TASOR, TATDN1, TATDN2, TBC1D22B, TBC1D5, TBCB, TBX1, TBXA2R, TBXAS1, TC2N, TCAP, TCEA3, TCF12, TCIRG1, TCN1, TDRD9, TEX2, TF, TFPI, TFR2, TFRC, TGFB1, TGIF1, TGM3,
TGS1, THBS1, THOC1, THRSP, TIMM10B, TIMM17A, TIMM44, TIMP1, TJAP1, TJP2, TKT, TLN1, TLN2, TLR1, TLX1, TLX2, TM4SF1, TM4SF19, TM9SF3, TM9SF4, TMBIM1, TMED10, TMED5, TMEM101, TMEM109,
TMEM119, TMEM131, TMEM139, TMEM150A, TMEM187, TMEM230, TMEM242, TMEM245, TMEM258, TMEM40, TMEM41B, TMEM52, TMEM91, TMEM94, TMOD4, TMSB15A, TMX1, TMX3, TNC, TNFRSF18, TNFSF11, TNIK, TNIP1, TNKS2, TNMD,
TNN, TNNC1, TNNC2, TNNI1, TNNI2, TNNT1, TNNT3, TNR, TNS1, TNXB, TOMM20, TOMM6, TOMM70, TOPBP1, TP53BP1, TP63, TPD52L1, TPI1, TPM3, TPM4, TPMT, TPR, TRAM2, TRAPPC3, TRDN,
TREML1, TRIB2, TRIM14, TRIM5, TRIM55, TRIM63, TRIM7, TRIP10, TRIP12, TRMT5, TRNT1, TRPC6, TRPM2, TSC1, TSC22D4, TSFM, TSPAN31, TSPAN33, TSR3, TST, TTC19, TTC41P, TTLL12, TTLL4, TTN,
TTR, TUBA1C, TUBA4A, TUBA8, TUBB1, TUFM, TUT4, TUT7, TVP23B, TXLNA, TXLNB, TXN2, TXNDC9, TXNL1, TYMS, UBA6, UBA7, UBAP2L, UBASH3B, UBE2B, UBE2D1, UBE2D2, UBE2D3, UBE2G1, UBE2K,
UBE2V2, UBE3C, UBE3D, UBE4A, UBE4B, UBFD1, UBR7, UBXN4, UCK2, UCP2, UCP3, UFM1, UGP2, UGT2B10, UPF1, UQCR10, UQCRC1, URB2, UROD, USE1, USO1, USP10, USP24, USP38, USP45,
USP6, USP6NL, USP8, UTP11, UTY, VAMP1, VAMP3, VAMP4, VAPB, VASN, VASP, VCAM1, VCL, VCP, VDAC1, VDAC2, VEGFB, VENTX, VGLL2, VGLL4, VIM, VIT, VLDLR, VNN1, VNN2,
VPS4B, VSTM1, VWF, WAPL, WAS, WASF1, WASHC5, WDR1, WDR43, WTAP, WWP1, WWP2, XG, XIRP1, XIRP2, XPO4, XPO5, XRCC4, XRCC5, XRCC6, XYLT2, YAF2, YARS1, YBX1, YIPF2,
YIPF7, YPEL3, YTHDF3, YWHAB, YWHAE, YWHAG, YWHAH, YWHAQ, YWHAZ, ZBED8, ZC3H3, ZC3H7A, ZC3HAV1, ZCCHC2, ZDHHC17, ZDHHC8, ZFP37, ZFPM1, ZFPM2, ZFR, ZFYVE21, ZFYVE28, ZNF106, ZNF114, ZNF12,
ZNF142, ZNF16, ZNF185, ZNF189, ZNF211, ZNF224, ZNF232, ZNF24, ZNF253, ZNF256, ZNF257, ZNF326, ZNF33A, ZNF429, ZNF471, ZNF511, ZNF516, ZNF581, ZNF592, ZNF628, ZNF695, ZNG1A, ZSCAN30, ZSCAN9, ZW10,
ZYX
